Organism: Danio rerio
Source: Alliance of Genome Resources disease annotations
Evidence codes: IEA electronic annotation

Associated genes (1):
- slc45a2 (solute carrier family 45 member 2): implicated via orthology, IEA based on SLC45A2 (Hsa)

Disease: oculocutaneous albinism type IV
An oculocutaneous albinism that has material basis in an autosomal recessive mutation of the SLC45A2 gene on chromosome 5p13.2.
Identifier: DOID:0070098
Synonyms: OCA4; oculocutaneous albinism type 4
Parent terms: is a Nonsyndromic Oculocutaneous Albinism
